Transcription factor: ZNF319 (zinc finger protein 319)
Species: Homo sapiens
Database: ChEA3 tissue library, prostate
Content: genes co-expressed with the factor in samples of this tissue

Co-expressed genes (300):
RAB35, ZNF668, PSMD3, RIC8A, SLC10A3, GPS1, SH3GL1, CHMP1A, BSG, NLRX1, VPS18, SIRT6, MBOAT7, RBM42, TMEM250, HPS6, KATNB1, ZNF768, ARHGDIA, GPR137, BCKDK, ELAC2, KCTD17, ADRM1, UBA1,
DPP3, MRPL28, PRPF19, GSS, FXR2, ZNF408, CHTF8, THAP11, NCLN, PSKH1, KCTD5, SENP3, UNC45A, CDR2L, BAG6, ACD, TUBB4B, POLR2C, GOT2, RAB1B, ZNF784, YJU2, CDC34, ARF3, NOB1,
ARMC7, LLGL1, FPGS, AGPAT1, ERAL1, YKT6, IRAK1, NOMO1, INTS5, PSMD2, RAB5C, MRPL38, U2AF2, PSMC4, RNF167, DOHH, BABAM1, TRIM28, UCK1, ZNF777, PRMT5, UBL7, CFL1, GTF2F1, MTA2,
CAPNS1, ABHD8, MAPK7, CD2BP2, MAP2K2, RNF40, IKBKG, FLII, DDX28, LASP1, CDIPT, POLRMT, GIPC1, SARS2, GIT1, STARD3, BTBD2, IPO4, ZSWIM3, MKS1, UNC119, CHST14, ZNF48, SLC38A12, PPP4C,
AIP, SMARCB1, RILP, LSR, SGTA, FAM234A, SLC39A3, SNX12, PIGT, DDA1, USP5, ABHD15, MCRS1, YIF1A, PLIN3, ZNF282, PRKAR1B, SLC27A4, DBNDD1, CIAPIN1, PPP2R1A, CTU2, DHX16, PTBP1, TAF6,
MIF4GD, ATP6V0C, BYSL, EMC8, WDR18, PAF1, GJD3, ZNF628, RPUSD1, COPS7A, DDX41, KLF16, DGCR6L, RNH1, USB1, FAM50A, PIP4K2C, SRP68, SLC25A1, WDR5, GANAB, DAPK3, SLC16A13, AAR2, PHF23,
ATP13A1, ZNF787, GNB2, PTGES2, TMEM184B, MAP1S, FKBP8, INTS15, PGAM1, SNAPC2, POLR2E, LRFN3, ZDHHC16, AP2B1, SCAF1, PSMD8, RPS15, RTN4R, ZNF416, MRM1, TUBG1, EIF4H, CLPP, EDC3, MLF2,
SHKBP1, TSPAN17, PPP1CA, DHX38, SACK1H, SKIC2, GTF3C5, ESYT1, BTBD6, COG4, SNTA1, CCAR2, RPAP1, RNF26, CDC37, ZBTB9, TUT1, FIZ1, NELFB, LAMTOR1, NAT14, SCAMP2, IDH3G, STK32C, DCAF15,
GPKOW, MRPL10, DOLK, TUBGCP2, MRPL4, TBCB, CCNE1, CSTF2, PFN1, FARSA, CCDC71, CHLSN, DOLPP1, MOSPD3, ZNF79, AKT1S1, GAS2L1, TRAF2, GARIN5A, UBTD1, SURF4, ZNF598, MPG, TAF6L, TSSC4,
DCTPP1, SLC61A1, SLC35A2, CDK16, PARD6A, EDC4, COASY, NDUFV1, PSME3, FBXW5, MEPCE, FLYWCH2, C11orf24, RUVBL2, NR2F6, AAAS, CIAO2B, EIF6, SPATA2L, SLX9, TP53I13, MSRB1, SLC35A4, EIF3G, FAM241B,
ZMYND19, APEX2, MPDU1, TOMM34, HSPBP1, RABGGTA, ZNHIT2, KHSRP, CCDC22, CYSRT1, TBC1D13, RGS19, TMEM203, SF3A1, NRSN2, PI4K2A, SAC3D1, GMIP, EIF5A, WRAP53, DBN1, EIPR1, INTS1, ATP6V0D1, KARS1,
ZDHHC12, ADISSP, ZDHHC5, TFE3, WDR46, AP2M1, ALAS1, VAC14, DDX56, RPL8, THOP1, ZNF581, SCYL1, UBE2M, SPINDOC, DVL2, RNF113A, KCTD2, FADD, CCT7, PCNX3, CENPB, BORCS8-MEF2B, AP2A1, NOC4L
